# distal portion of axoneme

Organism: Canis lupus familiaris
Source: Gene Ontology annotations
Aspect: cellular component
Evidence codes: IEA electronic annotation

The portion of the axoneme that is close to the tip of the cilium.

Genes annotated directly (1):
- DNAH9 (dynein axonemal heavy chain 9): located in, IEA

Identifier: GO:0120135
Synonyms: distal part of axoneme
Parent terms: is a cellular anatomical structure; part of axoneme
